Organism: Dictyostelium discoideum
Source: Gene Ontology annotations
Aspect: molecular function
Evidence codes: IBA biological aspect of ancestor; IEA electronic annotation

Genes annotated directly (1):
- DDB_G0268118 (hypothetical protein): enables, IEA; IBA

GO term: pseudouridylate synthase activity
Catalysis of the reaction: D-ribose 5-phosphate + uracil = H2O + pseudouridine 5'-phosphate.
Identifier: GO:0004730
Synonyms: pseudouridine monophosphate synthase activity; pseudouridine-5'-phosphate glycosidase activity
Parent terms: is a hydro-lyase activity
